nuclear polyadenylation-dependent snRNA catabolic process
Drosophila melanogaster, Gene Ontology annotations

The chemical reactions and pathways occurring in the nucleus and resulting in the breakdown of a small nuclear RNA (snRNA) molecule, initiated by the enzymatic addition of a sequence of adenylyl residues (polyadenylation) at the 3' end the target snRNA.

Identifier: GO:0071037
Parent terms: is a snRNA catabolic process; is a nuclear RNA surveillance
Aspect: biological process
Evidence codes: IBA biological aspect of ancestor

Genes annotated directly (2):
- Rrp6 (Rrp6): involved in, IBA
- Zcchc7 (Zinc finger CCHC-type containing 7): involved in, IBA
